# PRKCD (protein kinase C delta)

Organism: Homo sapiens
Source: KEA3, Cheng.PPI library
Content: binding partners compiled by Cheng and colleagues

Interacting proteins (114):
ABL1, ACTA1, ACTA2, ACTB, ADAM9, ADCY7, ADD1, ADD2, ADRA2A, ADRB2, AFAP1, AKT3, BDKRB2, C1QBP, CD34, CDCP1, CHAT, CHUK, CNP, CREBBP, CYTH1, DAB2, EEF1A1, EGFR, EIF2S1,
EP300, ESRRA, FSCN1, FYN, GABRA1, GAP43, GNA12, GNA13, GNAZ, GRK2, GRM5, GSK3A, H1-1, HABP4, HDAC5, HNRNPK, HSP90AA1, HSPB1, IGF1R, IKBKB, IL6ST, INSR, IRS1, ITGA6, ITGB2,
ITGB4, ITGB7, KCNJ1, KCNJ4, KLF4, KLF5, LCK, LMNB1, LMNB2, LYN, MAPK1, MAPK3, MAPT, MBP, MEP1B, MS4A2, MTOR, MUC1, NCF1, NCF4, NFE2L2, OPRD1, PAK1, PDP1, PDP2,
PDPK1, PEBP1, PIK3CA, PIK3CB, PLCB1, PLD2, PLSCR1, PLSCR3, PPARA, PPM1A, PPP1CA, PPP2CA, PPP2R5C, PRKCZ, PRKDC, PTK2B, PTPN22, PTPRA, RAC1, RACK1, RAF1, RASGRP3, RIPK4, RUNX2, SDC4,
SHC1, SP1, SRC, STAT1, STAT3, TAGLN, TIAM1, TP53, TRIM41, TRO, VHL, YWHAB, YWHAG, YWHAZ
